# ZNF521 (zinc finger protein 521)

Organism: Homo sapiens
Source: ChEA3 tissue library, lymphatic
Content: genes co-expressed with the factor in samples of this tissue

Co-expressed genes (300):
LRCH2 CNTNAP3B TSPAN12 SHE TEK KLHL4 CTDSPL PROX1 PLSCR4 LDB2 KCTD12 CNTNAP3 TXNDC5 TFPI SEMA3A FAT4 EPHB4 GNG11 GNG12 BMP6 NXN NFIB NDRG4 FLRT2 PPFIBP1
ACVRL1 ALDH1A1 NALCN CDH13 SH3BGRL2 TLL1 TNFRSF11A ARHGAP29 TAL1 FGD5 UACA ST6GALNAC3 PKHD1L1 NECTIN3 MYH10 BMX JAG1 LAMA4 HOXD10 DOCK9 THSD7A CRIM1 ELAPOR2 RBM17P2 CNN3
GIMAP8 THSD1 IL6ST MPDZ LYPD6 YES1 MOV10L1 AFAP1L1 RP11-419L20.2 RNF152 TFF3 PTGFRN KCNIP1 GALNT18 PTPRE ANO2 MYCT1 PHACTR2 APP FZD9 FKBP9 KBTBD11 MMRN1 TIPE3 CAVIN2
COL4A1 FZD4 TM4SF18 FLT4 TMEFF1 LRRC1 TIE1 PURG WWTR1 MID1 JCAD NID1 ZFYVE9 ID1 KIF1C HOXD9 CDH5 CYP2AC1P ARMCX1 PECAM1 LRP6 SPTBN1 GCOM1 VWF RPS6KA2
PRXL2A GJA1 NOX4 EFEMP1 NYAP1 DPY19L1 CLEC14A ARRB1 EXOC6 PIEZO2 CH17-296N19.1 SCN5A BACE2 COL4A2 PCDHGB7 B3GLCT PTPN14 TSPAN5 ZSWIM5 ERG GNAT3 RUNX1T1 GNS CARD6 RBM17P3
PGAP4 MAGI1 CADPS2 MYZAP C1orf115 CCDC149 MRC1 AC073109.2 CTNND1 ECSCR ARHGAP21 DNAJB4 RP11-382A20.3 ANGPT2 BST1 PARD6G LAMB2 GIPC2 TM4SF1 KLHL3 ADAMTS18 EFNB2 LRP5 MID2 CARD10
QKI KALRN CAV2 SMAD9 CTNNA1 PDIA5 AC112198.1 THBS1 TJP1 KIF26A UNGP3 CYP26C1 FZD6 STON2 RHOBTB1 PLS3 SEPTIN10 ITGB3 STOX2 PALD1 USP13 ANKRD50 PDE2A RGS3 LAYN
NRARP BTBD3 MYLK2 HCRTR1 AK5 ART4 CABLES1 PREX2 TSPAN9 ID3 FAM171B LIMS1 TANC1 PAM NRP2 CDKN1C SPNS2 PDE8A RBMS2 FAM171A1 SPHK1 PRRG1 TGFB2 PTTG1IP SH3D19
CYP51A1P3 KDR ITGA6 AC009336.19 CRK HTR1B PAWR COLEC12 PDP1 TGFBR2 P4HA3 KANK3 AGPS NOVA2 BMPR2 RNF148 CTNNB1 CFAP58 FABP5 LEPR TMX2P1 NUAK1 ARHGEF28 CPNE2 PPM1F
RIN2 GJD3 SGIP1 PLA2R1 HSD3BP5 RP5-972B16.2 ADRB1 NUDT4 RP11-115L11.1 RPL12P24 TBC1D8 SULT1C4 DIPK2B SEC23A CYFIP1 ZNF697 SLC2A12 CDC42BPA SASH1 SH3TC2 RP11-365D23.4 HEY1 RASSF8 TLR4 AC003080.4
RP11-21G15.1 WWC2 GCNT2P1 GAPDHP33 RP11-299L17.1 PCDHGB4 SOCS6 ANXA2 GALNT15 NUDT4B NUDT4P2 RNF133 GFRA1 RHOJ MYO1C RAPGEF2 WFS1 ARHGEF12 MET ROCK2 PCDHGA9 RP11-9G10.1 GNA14 EFNA5 RP11-560O20.1
CAVIN1 ARAP3 PIR PAFAH1B2 CD9 TRPC6 CCDC71L RP11-280O24.3 ZFPM2 FBXL7 S100A16 TBX1 RELN SLC9D1 NRG3 EMCN RAI14 TUBB6 HERC2P3 DOCK4 LIMS3 TENM3 ITGA2 HOXD8 MARCKS
